GO term: anthocyanidin 3-O-glucosyltransferase activity
Species: Arabidopsis thaliana
Database: Gene Ontology annotations
Description: Catalysis of the reaction: anthocyanidin + UDP-D-glucose = anthocyanidin-3-O-D-glucoside + UDP.
Identifier: GO:0047213
Parent terms: is a UDP-glucosyltransferase activity
Aspect: molecular function
Evidence codes: IDA direct assay

Genes annotated directly (1):
- UGT78D2 (UDP-glucosyl transferase 78D2): enables, IDA PMID:15807784
